developmental and epileptic encephalopathy 61
Homo sapiens, Rat Genome Database disease ontology annotations

A developmental and epileptic encephalopathy that has material basis in homozygous or compound heterozygous mutation in the ADAM22 gene on chromosome 7q21.

Identifier: DOID:0080434
Synonyms: ADAM22-RELATED CONDITION; DEE61; early infantile epileptic encephalopathy 61; EIEE61
Parent terms: is a early infantile epileptic encephalopathy; is a autosomal recessive disease; is a developmental and epileptic encephalopathy
Evidence codes: IAGP association of genotype and phenotype

Genes annotated directly (1):
- ADAM22 (ADAM metallopeptidase domain 22): IAGP from ClinVar; IAGP from OMIM; IAGP from ClinVar PMID:25741868; 1 more
